Organism: Homo sapiens
Source: Harmonizome dataset Phosphosite Textmining Biological Term Annotations
Set type: biological term
Association: protein-biological term associations by occurrence of biological term in abstracts of publications describing phosphosite on protein
Measurement: association by text-mining

Genes (88):
ACACA, AGTR1, AKT1, CACNA1C, CAMK2A, CDK1, CDK9, CDKN1B, CREB1, CREBBP, EEF2, EGFR, EIF2B5, EIF4E, EIF4EBP1, ELK1, EP300, FOXO3, FXYD1, GATA4, GJA1, GRK2, GSK3A, GSK3B, H3C14,
HDAC2, HDAC4, HDAC5, HNRNPK, HSPB6, IGF1R, JPH2, JUN, MAP4, MAPK1, MAPK14, MAPK3, MAPK8, MAPK9, MAPKAPK2, MSN, MTOR, MYOCD, MYOZ2, NFATC4, NOS3, PAK1, PDGFRB, PDPK1, PLN,
PPARG, PPARGC1A, PPP1CA, PPP2CA, PPP3CA, PRKAA1, PRKAA2, PRKCD, PRKD1, PTK2, RAF1, RB1, RCAN1, RHOA, RPS6, RPS6KA1, RPS6KA5, RPS6KB1, RPTOR, RUNX3, RYR2, SCN5A, SDC4, SLC4A3, SLC9A1,
SMAD2, SMAD3, SRC, STAT3, TAGLN, TEAD4, TNNI3, TP53, TPM1, TRPC6, TTN, UBTF, VASP

Gene list: hypertrophy
Hypertrophy is the increase in the volume of an organ or tissue due to the enlargement of its component cells. (Experimental Factor Ontology, EFO_0002460)
